Organism: Homo sapiens
Source: Harmonizome dataset GO Biological Process Annotations 2023
Set type: biological process
Association: gene-biological process associations from curated gene annotations
Measurement: association by literature curation

Genes (12):
ABCG5 ABCG8 AKR1C1 CD36 CEL FABP2 LDLR LIMA1 NPC1 NPC1L1 SOAT2 UGCG

Gene list: intestinal lipid absorption
Link: http://amigo.geneontology.org/amigo/term/GO_0098856
